misfolded protein binding
Mus musculus, Gene Ontology annotations

Binding to a misfolded protein.

Identifier: GO:0051787
Parent terms: is a protein binding
Aspect: molecular function
Evidence codes: IBA biological aspect of ancestor; IDA direct assay; IEA electronic annotation; IMP mutant phenotype; IPI physical interaction; ISA sequence alignment; ISO sequence orthology; ISS sequence or structural similarity

Genes annotated directly (17):
- Eif2ak3 (eukaryotic translation initiation factor 2 alpha kinase 3): enables, IMP PMID:29386355; ISO
- Dnajb11 (DnaJ heat shock protein family (Hsp40) member B11): enables, IBA; IEA; ISO
- Dnajc10 (DnaJ heat shock protein family (Hsp40) member C10): enables, ISS; IBA; IEA; ISO
- Edem1 (ER degradation enhancer, mannosidase alpha-like 1): enables, ISS; IEA; ISO
- Hspa1a (heat shock protein family A (Hsp70) member 1A): enables, ISO
- Dnajb9 (DnaJ heat shock protein family (Hsp40) member B9): enables, IBA; IEA; ISO
- Dnajc3 (DnaJ heat shock protein family (Hsp40) member C3): enables, IDA PMID:18923430; IBA
- Bag6 (BCL2-associated athanogene 6): enables, IBA; IEA; ISO
- Sdf2l1 (stromal cell-derived factor 2-like 1): enables, IEA; ISO; ISO PMID:23444373
- Tor1a (torsin family 1, member A (torsin A)): enables, IPI with Sgce PMID:17200151
- Hdac6 (histone deacetylase 6): enables, ISO
- Clu (clusterin): enables, ISS; IBA; IEA; ISO
- Sdf2 (stromal cell derived factor 2): enables, IEA; ISO
- Lonrf2 (LON peptidase N-terminal domain and ring finger 2): enables, IDA PMID:37474791; ISA PMID:37474791
- Stub1 (STIP1 homology and U-Box containing protein 1): enables, IEA; ISO
- Tmem67 (transmembrane protein 67): enables, ISO
- Hspa5 (heat shock protein family A (Hsp70) member 5): enables, IDA PMID:18923430; IEA; ISO; ISO PMID:23444373
